# MP_SMALL_FRONTAL_BONE

Organism: Mus musculus
Source: MSigDB 2026.2.Mm, Mammalian Phenotype Ontology

reduced size of the bone forming the forehead and roof of the eye orbit

Members (28):
Alkbh1, Alx1, Ankrd11, B3glct, Bmp1, Bmp4, Bnc2, Crkl, Fgfr2, Fgfr3, Gja1, Gt(ROSA)26Sor, Hcfc1, Ifitm5, Lztr1, Mn1, Nell1, Nxn, Phex, Rps6ka3, Scube1, Slc10a7, Tbx1, Tcof1, Tfap2a,
Tgfb2, Tmco1, Tmem107

Exact source: MP:0004377
